Set: rectal
Species: Homo sapiens
Database: Harmonizome dataset GeneRIF Biological Term Annotations
Set type: biological term
Association: gene-biological term associations from literature-supported statements describing functions of genes
Measurement: association by literature curation

Genes (183):
ABCC3, ABCC4, ADGRE5, AFP, AKT1, ALDH1A1, ALOX12, ANXA1, APC, APOE, ASNS, BAX, BCL2, BIRC5, BIRC7, BLM, BRAF, CA9, CALB2, CASP10, CASP3, CASP8, CCN4, CCNA2, CCND1,
CCNE1, CD163, CD248, CD34, CD44, CD55, CDH1, CDX2, CEACAM1, CEACAM5, CEACAM7, CFLAR, CFTR, CHEK2, CLDN1, CLDN16, CLDN2, CLDN3, CLDN4, CRP, CSF3R, CTNNB1, CXCL12, CXCR4, CYP19A1,
CYP2E1, DKK1, DPP4, DPYD, EGFR, EPAS1, ERBB2, ERCC2, ERG, ERVW-1, ETV4, EZH2, EZR, F2RL1, F2RL2, F3, FASLG, FGF2, FGFR2, FGFR4, FHIT, FOS, GSK3A, GSTM1, GSTP1,
GSTT1, HIF1A, HLA-DQB1, HLA-G, HRAS, IFNGR1, IL1B, IL21, IL23R, IL24, IL6, INSL5, ISL1, KDM4B, KIT, KLK11, KLK3, KRAS, KRT20, KRT7, LCN2, LEPR, LGR5, LIMS1, MAPK3,
MDK, MICA, MIR137, MIR143, MIR145, MIR155, MKI67, MMP7, MMP9, MTHFR, MUC6, MYCL, NAT2, NGF, NQO1, PAX8, PDCD4, PDGFRB, PDPK1, PEBP4, PECAM1, PIK3CA, PLAU, PLK1, PMS2,
POU5F1, PPARD, PPARG, PPP1R13L, PROM1, PRPH2, PTEN, PTGS1, PTGS2, RAD51, RB1, RBL2, REG4, RELA, RNF7, RPS6KA1, RPS6KA2, RPS6KB1, RPS6KB2, RSF1, RUNX1, SATB1, SCN9A, SEMA4C, SERPINE1,
SHMT1, SKP2, SLC2A1, SNTA1, SOX2, SPARCL1, SPEN, SPINK1, STK11, TCF7L2, TERT, TFF3, TGFA, TGFB1, TIMP1, TLR4, TOP2A, TP53, TP73, TPSAB1, TRPV1, TYMP, TYMS, UGT2B15, UMPS,
VDR, VEGFA, VEGFD, WRAP53, WT1, XRCC1, XRCC2, XRCC3
